# GUGUGGA

Organism: Mus musculus
Source: miEAA, miRBase Seed family mature

microRNAs (1):
- mmu-miR-7663-3p
